Organism: Rattus norvegicus
Source: Reactome, Enrichment Map gene sets
Note: members projected from human orthologs

Genes (2):
Rida, Sds

Pathway: Threonine catabolism
Identifier: 10186913
